Organism: Homo sapiens
Source: Probes & Drugs

Targets (4):
- KCNQ2 (potassium voltage-gated channel subfamily Q member 2): biochemical pActivity 7.4
- KCNQ3 (potassium voltage-gated channel subfamily Q member 3): biochemical pActivity 6.3
- KCNQ4 (potassium voltage-gated channel subfamily Q member 4): activator; biochemical pActivity 6.3
- KCNQ5 (potassium voltage-gated channel subfamily Q member 5): biochemical pActivity 6.3

Compound: ML213
